# lactate catabolic process

Organism: Rattus norvegicus
Source: Gene Ontology annotations
Aspect: biological process
Evidence codes: ISO sequence orthology

The chemical reactions and pathways resulting in the breakdown of lactate.

Genes annotated directly (1):
- Ldhd (lactate dehydrogenase D): involved in, ISO

Identifier: GO:1903457
Synonyms: lactate breakdown; lactate catabolism; lactate degradation
Parent terms: is a lactate metabolic process; is a monocarboxylic acid catabolic process
